tripeptidyl-peptidase activity
Drosophila melanogaster, Gene Ontology annotations

Catalysis of the release of an N-terminal tripeptide from a polypeptide.

Identifier: GO:0008240
Parent terms: is a serine-type exopeptidase activity
Aspect: molecular function
Evidence codes: IBA biological aspect of ancestor; IDA direct assay; IEA electronic annotation

Genes annotated directly (1):
- TppII (Tripeptidyl-peptidase II): enables, IDA PMID:9668104; IEA; IBA
